mmu-miR-7684-3p
Mus musculus, DIANA-TarBase v9

Targets supported by HITS-CLIP (2):
Map3k1, Trip12
